# glycine cleavage complex

Organism: Gallus gallus
Source: Gene Ontology annotations
Aspect: cellular component
Evidence codes: IBA biological aspect of ancestor; IEA electronic annotation

A protein complex that catalyzes the reversible oxidation of glycine. In E. coli, it has four components: dihydrolipoamide dehydrogenase, glycine dehydrogenase (decarboxylating), lipoyl-GcvH-protein and aminomethyltransferase, also known as L, P, H, and T.

Genes annotated directly (2):
- AMT (aminomethyltransferase): part of, IEA
- GCSH (glycine cleavage system protein H): part of, IEA; IBA

Identifier: GO:0005960
Synonyms: glycine cleavage system; glycine decarboxylase complex; glycine dehydrogenase (decarboxylating) complex; glycine synthase complex
Parent terms: is a oxidoreductase complex; is a transferase complex
